Organism: Homo sapiens
Source: Harmonizome dataset GeneRIF Biological Term Annotations
Set type: biological term
Association: gene-biological term associations from literature-supported statements describing functions of genes
Measurement: association by literature curation

Genes (23):
ACTN2 CASQ1 CKM DAG1 DES DLG1 DMD DTNA DYSF LPL MIR31 MSTN MYH10 MYOD1 MYOM2 NEWENTRY NOS1 PROM1 SCN5A SYNM TCAP TNF UTRN

Gene set: dystrophin
